GO term: kinetochore adaptor activity
Species: Candida albicans SC5314
Database: Gene Ontology annotations
Description: The binding activity of a protein that brings the kinetochore and another molecule into contact, permitting those molecules to function in a coordinated way.
Identifier: GO:0140483
Parent terms: is a protein-macromolecule adaptor activity
Aspect: molecular function
Evidence codes: IEA electronic annotation

Genes annotated directly (3):
- NUF2 (kinetochore-associated Ndc80 complex subunit): enables, IEA
- CAALFM_C112660WA (coiled-coil domain-containing protein): enables, IEA
- CAALFM_CR02680WA (kinetochore-associated Ndc80 complex subunit): enables, IEA
